Gene set: trip6
Species: Homo sapiens
Database: Harmonizome dataset GeneRIF Biological Term Annotations
Description: thyroid hormone receptor interactor 6. This gene is a member of the zyxin family and encodes a protein with three LIM zinc-binding domains. This protein localizes to focal adhesion sites and along actin stress fibers. Recruitment of this protein to the plasma membrane occurs in a lysophosphatidic acid (LPA)-dependent manner and it regulates LPA-induced cell migration. Alternatively spliced variants which encode different protein isoforms have been described; however, not all variants have been fully characterized. [provided by RefSeq, Jul 2008] (NCBI Entrez Gene Database, 7205)
Set type: biological term
Association: gene-biological term associations from literature-supported statements describing functions of genes
Measurement: association by literature curation

Genes (6):
- CDKN1B (cyclin dependent kinase inhibitor 1B)
- FAS (Fas cell surface death receptor)
- LPAR1 (lysophosphatidic acid receptor 1)
- PRKAB1 (protein kinase AMP-activated non-catalytic subunit beta 1)
- SCRIB (scribble planar cell polarity protein)
- TRIP6 (thyroid hormone receptor interactor 6)
